GO term: nicotinamide-nucleotide adenylyltransferase activity
Species: Aspergillus nidulans FGSC A4
Database: Gene Ontology annotations
Description: Catalysis of the reaction: beta-nicotinamide D-ribonucleotide + ATP + H+ = diphosphate + NAD+.
Identifier: GO:0000309
Synonyms: ATP:nicotinamide-nucleotide adenylyltransferase activity
Parent terms: is a adenylyltransferase activity
Aspect: molecular function
Evidence codes: IBA biological aspect of ancestor; IEA electronic annotation

Genes annotated directly (2):
- ANIA_04439 (nicotinamide-nucleotide adenylyltransferase): enables, IBA; IEA
- ANIA_01745 (nicotinamide/nicotinic acid mononucleotide adenylyltransferase): enables, IBA; IEA
